# Pontocerebellar hypoplasia type 9 ORPHA:369920

Organism: Homo sapiens
Source: Enrichr library Orphanet Augmented 2021
Set type: genes associated with a disease
Resource: http://www.orphadata.org/

Genes (101):
- ABHD17A (abhydrolase domain containing 17A, depalmitoylase)
- ABTB1 (ankyrin repeat and BTB domain containing 1)
- AMPD2 (adenosine monophosphate deaminase 2)
- ANKRD13D (ankyrin repeat domain 13D)
- ARAP1 (ArfGAP with RhoGAP domain, ankyrin repeat and PH domain 1)
- ARHGDIA (Rho GDP dissociation inhibitor alpha)
- ARHGEF1 (Rho guanine nucleotide exchange factor 1)
- ARSA (arylsulfatase A)
- ATG2A (autophagy related 2A)
- B3GAT3 (beta-1,3-glucuronyltransferase 3)
- BRAT1 (BRCA1 associated ATM activator 1)
- CARD9 (caspase recruitment domain family member 9)
- CCM2 (CCM2 scaffold protein)
- CNPY3 (canopy FGF signaling regulator 3)
- CORO7 (coronin 7)
- COTL1 (coactosin like F-actin binding protein 1)
- CSK (C-terminal Src kinase)
- CSNK1G2 (casein kinase 1 gamma 2)
- CYBC1 (cytochrome b-245 chaperone 1)
- DEF8 (differentially expressed in FDCP 8 homolog)
- DENND4B (DENN domain containing 4B)
- DGKQ (diacylglycerol kinase theta)
- DGKZ (diacylglycerol kinase zeta)
- DHX34 (DExH-box helicase 34)
- DOK1 (docking protein 1)
- FKBP8 (FKBP prolyl isomerase 8)
- FZR1 (fizzy and cell division cycle 20 related 1)
- GMIP (GEM interacting protein)
- GNAI2 (G protein subunit alpha i2)
- GNB2 (G protein subunit beta 2)
- GRAMD1A (GRAM domain containing 1A)
- GRK2 (G protein-coupled receptor kinase 2)
- GRK6 (G protein-coupled receptor kinase 6)
- HDAC10 (histone deacetylase 10)
- HGS (hepatocyte growth factor-regulated tyrosine kinase substrate)
- IKBKG (inhibitor of nuclear factor kappa B kinase regulatory subunit gamma)
- IMPDH1 (inosine monophosphate dehydrogenase 1)
- IP6K1 (inositol hexakisphosphate kinase 1)
- KATNB1 (katanin regulatory subunit B1)
- KCTD13 (potassium channel tetramerization domain containing 13)
- KLF16 (KLF transcription factor 16)
- LMF2 (lipase maturation factor 2)
- LRCH4 (leucine rich repeats and calponin homology domain containing 4)
- MAP1S (microtubule associated protein 1S)
- MAP3K11 (mitogen-activated protein kinase kinase kinase 11)
- MBOAT7 (membrane bound acylglycerophosphatidylinositol O-acyltransferase MBOAT7)
- MED16 (mediator complex subunit 16)
- MIIP (migration and invasion inhibitory protein)
- MRTFA (myocardin related transcription factor A)
- MYO9B (myosin IXB)
- NADK (NAD kinase)
- NDOR1 (NADPH dependent diflavin oxidoreductase 1)
- NRGN (neurogranin)
- OGFR (opioid growth factor receptor)
- OPRL1 (opioid related nociceptin receptor 1)
- PGAP6 (post-GPI attachment to proteins 6)
- PGS1 (phosphatidylglycerophosphate synthase 1)
- PHC2 (polyhomeotic homolog 2)
- PISD (phosphatidylserine decarboxylase)
- PITPNM1 (phosphatidylinositol transfer protein membrane associated 1)
- PKN1 (protein kinase N1)
- PLPPR2 (phospholipid phosphatase related 2)
- PNPLA6 (patatin like domain 6, lysophospholipase)
- PPM1F (protein phosphatase, Mg2+/Mn2+ dependent 1F)
- PPP1R12C (protein phosphatase 1 regulatory subunit 12C)
- PPP1R9B (protein phosphatase 1 regulatory subunit 9B)
- PPP6R1 (protein phosphatase 6 regulatory subunit 1)
- PRR14 (proline rich 14)
- R3HDM4 (R3H domain containing 4)
- RAB24 (RAB24, member RAS oncogene family)
- RELL2 (RELT like 2)
- RELT (RELT TNF receptor)
- RHOT2 (ras homolog family member T2)
- RNF166 (ring finger protein 166)
- SAP25 (Sin3A associated protein 25)
- SELENOO (selenoprotein O)
- SHKBP1 (SH3KBP1 binding protein 1)
- SIPA1 (signal-induced proliferation-associated 1)
- SLC12A9 (solute carrier family 12 member 9)
- SPATA2L (spermatogenesis associated 2 like)
- STARD3 (StAR related lipid transfer domain containing 3)
- STX10 (syntaxin 10)
- TECPR1 (tectonin beta-propeller repeat containing 1)
- TEPSIN (TEPSIN adaptor related protein complex 4 accessory protein)
- TFE3 (transcription factor binding to IGHM enhancer 3)
- TMEM259 (transmembrane protein 259)
- TMEM86B (transmembrane protein 86B)
- TRABD (TraB domain containing)
- TRAPPC14 (trafficking protein particle complex subunit 14)
- TSC22D4 (TSC22 domain family member 4)
- TWF2 (twinfilin actin binding protein 2)
- TYK2 (tyrosine kinase 2)
- UNC119 (unc-119 lipid binding chaperone)
- USP20 (ubiquitin specific peptidase 20)
- VPS9D1 (VPS9 domain containing 1)
- XPO6 (exportin 6)
- ZBTB17 (zinc finger and BTB domain containing 17)
- ZC3H3 (zinc finger CCCH-type containing 3)
- ZDHHC18 (zDHHC palmitoyltransferase 18)
- ZNF335 (zinc finger protein 335)
- ZYX (zyxin)
